# KDM3A (lysine demethylase 3A)

Organism: Homo sapiens
Source: ChIP-Atlas target genes
Method: ChIP-seq peaks within 1 kb of the transcription start site, averaged over public experiments; at most 1,000 genes are listed

Genes ranked by mean peak score (1000):
MTRNR2L2, NPAS4, IQSEC3, MTRNR2L8, XKR7, CPLX2, CRYBB2, SLC35F3, BRINP3, ELAVL2, BASP1, HMGA2, HTR5A, GABRA2, SHOX2, LDB2, AIFM2, CFAP276, OR10G9, PAXBP1, SPATA13, QRFPR, CELF2, PDE1A, DHX8,
WT1, PLCB1, SOX5, STX6, ELMOD1, MECOM, HOXC8, INTS5, PLA2G7, MED23, TYR, RAPGEF2, RAB37, SPDYE14, SPDYE10, ELAPOR1, PPP2R2C, TNR, NPAS3, CMSS1, NRXN1, RBFOX3, ZNF462, PSMF1, BCL9,
SNX16, PRDM6, OPCML, IL1R2, ZBTB20, FLI1, KRTAP23-1, IFNE, STX16, CELSR3, NAV3, KANSL3, PLEKHM3, CHGB, BAIAP2L2, PRMT8, KCNIP4, UGT3A2, TMEM242, CYSLTR2, LUZP2, MDGA1, DLG2, MEIS2, IGSF5,
WDR74, RBM22, GLIPR1, FAIM, CCKBR, BCL6, LMOD1, GABRA4, BARHL1, L1CAM, GTF2H2, ZMYM3, PABPC5, FAM241A, TNRC6A, DDX1, METTL9, SLITRK3, LRRC59, RGPD2, RGPD1, HNF4G, IZUMO2, GTF2H2C_2, MARCHF7,
CXXC4, LCK, DCAF10, FITM2, CCDC88A, CACNG2, RHOC, NME1-NME2, NME1, HTR3D, CDK5RAP1, RABGGTA, RPH3A, ECI1, MTRNR2L6, MTF2, EPHA10, STAT3, ERAP1, NDP, BRWD3, THBS1, FAM227B, DTWD1, PEX3,
MIR1-1HG, GABRA3, ADAT2, FOXS1, FGF14, HOXB13, FOXN1, GTF2H2C, CCDC83, SOX8, NUF2, LMF1, RICTOR, CCAR2, KIF16B, ARHGAP6, RAD54L2, IGFL2, POLR3E, NHLRC1, IPO4, CSAG3, ZFHX3, MTRNR2L9, YJU2,
ERLEC1, ASB3, IRF9, NPFFR1, SLPI, KLK10, DCP1A, SCFD1, ABCC6, PHF21A, SLC44A1, CLEC16A, IQGAP2, RFTN2, KCNIP3, WDR36, NEURL2, CTSA, DPY19L4, FRG1, IFT38, MAP3K13, SRFBP1, SLC39A3, NDUFS3,
KBTBD4, GLRA1, LHFPL5, MDP1, SMARCD2, SF3A3, KLK14, NR2F1, HAAO, HES3, NRL, DCAF11, HMGB1, GTF3C3, STMN3, MTRNR2L10, ZSWIM2, MOB4, INTS12, GSTCD, PAFAH2, NCOA3, SST, OPA1, NOL7,
EXOC2, COMMD2, TRPC5, RTL4, MFF, MRPL44, GBP1, POLDIP3, HECW2, SPATA31J1, MTIF2, FAAP20, DRG2, NPY4R, BIRC2, KDELR1, AHCY, AAR2, CASC3, GOT2, EIF2D, SLC25A21, PROX1, ZNF827, TBC1D19,
SCAND1, TAF1C, KCTD5, CNEP1R1, IKZF3, THAP10, LRRC49, ARAP1, RPL26, MALL, MRPS31, IQCJ-SCHIP1, IQCJ, TACO1, CPPED1, KCTD18, DENND2B, CSF2RB, SLC24A1, MAPK8IP2, INTS14, TM9SF1, GPR88, MRPL40, HIRA,
NFIX, CCDC66, SACK1D, POLR2J3, B9D1, PRMT5, PRM2, G0S2, NDUFS7, ATG16L1, SAR1B, DPYSL2, C17orf75, NRSN2, GFRA1, ZSCAN12, SRRM3, SEZ6L2, MAP3K12, LCE1C, GMFB, PRICKLE4, FRS3, RPS7, ZNF3,
PCID2, CUL4A, SNAP25, SLC33A1, RGPD8, RGPD6, RGPD5, AGMAT, AARS2, NSFL1C, RHOH, TLCD1, NFIA, LPIN3, NEK5, RWDD1, SNRPB, DDX18, PET117, KAT14, USPL1, PSG8, C1QL4, PTPN4, APOC2,
DTD2, DEF6, HMOX1, NUS1, ZBTB45, G6PC3, ARL6IP1, GPR85, ATP7B, ALG11, TMEM230, GMNC, CPVL, CHN2, ANKRD46, MIA2, SLX9, PKP4, C12orf57, ZNF843, RBM45, SECISBP2L, MAP4K5, ATL1, KRTAP9-6,
SLC45A4, RAB5IF, GARS1, RPL27, CCNL1, STAM2, CDH24, LIMS1, TIGD1, EIF4E2, ZNF710, ZC3H6, DUS1L, MRPL58, INSM2, TOMM22, AURKAIP1, MIEN1, SEMA3A, ATP5MC3, TRIP4, TEFM, TBX15, VWA5B1, IL17REL,
MRPS23, STAT1, CC2D2A, SSBP1, NUP153, MTERF1, STX18, E2F6, DYNLT2, ERMARD, CDK5RAP3, GCFC2, LRRC32, CTNNB1, SLITRK2, DGKI, LRRC37A3, VTA1, TVP23B, NMBR, AGFG1, TTI2, RFLNA, CYB5R4, PPP1R3C,
TMC7, ATXN2L, SNRPE, LTV1, HECTD1, ANKRD36, MTAP, EDC4, WTAP, SOD2, RHOBTB2, RFX3, TDP2, SF3B6, FAM228B, ACOT13, NPY5R, GMCL1, USP17L7, PTK6, ETV4, CIMIP5, PSMD3, WDFY1, SEC13,
SMG6, DHRS4, ADPRS, COPS7B, PCSK2, CELF4, RABGAP1L, BCL11A, CHD1L, COMTD1, LARP1, KMT2C, H4C12, WASHC1, RMND5A, PCK2, ANKRD36C, ALKBH2, ADPGK, SNX17, EIF2B4, ACSM1, PDE11A, DHRS4L2, COMMD1,
CCT4, ANK1, NFAT5, GPR149, FRA10AC1, CDC73, UBOX5, SKIC2, RPAP3, NELFE, FASTKD5, AP3S2, HUS1, DUS2, DDX28, SIRT4, LNPEP, C6orf89, LATS1, CCR7, SH3GL1, SERPINB7, CLU, PSMD9, NRTN,
NOC3L, HPD, UCKL1, NDUFC2-KCTD14, NDUFC2, NCBP3, LDAH, SLC7A6OS, PRMT7, GGT7, TMEM41A, PPP4R3B, MRPL38, DIS3L2, WDR11, UNC80, SLC8A1, PGBD1, ADRM1, RRN3, TMA16, MITD1, ANKRD40, ZNF337, UCHL5,
RO60, MYH7B, GSS, CSTF1, CLEC12B, AURKA, ZSCAN25, SLCO4C1, ARAP3, RPS20, POLR3B, PMPCB, NDUFAB1, HPCAL1, WASHC2C, MRPL3, SRGAP1, RTF2, NBPF1, HNRNPD, TRDMT1, OMA1, MTMR4, DAB1, TIMM22,
SOS1, RPS15, TSN, UBFD1, PPM1H, EARS2, FCHSD2, TMEM222, TAF3, DNAAF2, TATDN3, NSL1, TSLIG3B, TRPC4AP, RMDN2, ANKEF1, NPPB, EEF1AKMT2, CMTR1, ZCCHC3, TMEM170A, TAP2, RPL10A, NDUFAF5, ESF1,
ATR, TCTN3, FOXI1, SIRT1, STMP1, CRNKL1, CFAP61, LONP2, HEXIM2, ABCC11, AQR, STEAP1, SEC62, NEK2, NR1H2, MARCHF8, CUL9, CLTC, CEACAM4, SDC1, LIMD1, SRSF11, SLC9A4, LRRC40, LOC102723623,
GRIA3, GOLGA6L22, ZNF425, ZNF398, ZNF341, SCRT1, MCOLN1, NR4A1, MRPL39, BMS1, ZNF292, TBC1D13, TRH, SPATC1L, RBM28, CCN1, ZNF23, UBE2Q1, TTLL4, PEX39, HPCA, EXOSC6, C2orf69, SEC23A, MNAT1,
PIKFYVE, FUS, SLC25A51, GFM1, ZNF554, TRAPPC3, SLC14A2, KIZ, FOXJ3, SH2B1, UGGT1, TPD52L2, SH2D2A, ZNF76, KRTAP17-1, PCTP, NFE2L2, TRAF6, TCEA2, TBCD, RAG1, MTHFD1L, POFUT3, BRMS1L, EPB41L4B,
CILK1, CCDC124, ATRN, PDE4B, FMNL3, C14orf180, RTEL1, PLAGL1, H4C11, VRK2, MRPL21, IGHMBP2, GCA, FBXW2, TMEM101, DDAH2, CWC25, BUD13, EIF2B3, NOL11, GPCPD1, SLC9A8, MLLT11, GDAP1L1, CDC42SE1,
C6orf136, PDS5A, STAG1, NOXA1, NME6, GINS1, RIN1, NUP54, HIBCH, ZNF391, CCDC144A, MOGAT1, TRIB1, TP53I3, S100Z, ANK2, TOR1AIP1, RUSF1, RPTOR, PI3, PSMA8, THUMPD1, PPARD, FAM133B, TOX4,
RAB2B, FGF13, RNF149, SMOC1, SCAF11, PRPF6, TOP3B, TCF12, DNMT3A, G2E3, TAB1, HSPE1-MOB4, HSPE1, HSPD1, CRYM, WDTC1, DR1, CYP20A1, TMEM14A, CCDC68, MTHFD2L, GLMP, ARID1A, ABT1, STK4,
PDZD9, PARL, OR7A10, MPHOSPH6, ERLIN2, TTPAL, PHF3, CSNK2A1, CLEC4E, NFKBIA, C1orf115, LOC100132202, TXNDC15, SMPDL3A, SIRT6, HDAC2, CLN5, ANKRD24, ZNF26, RTTN, RPS15A, NUP107, FAM177A1, FAAH, ANKRD18A,
LRP6, SIK2, PYROXD1, PCCA, MET, SAAL1, DDX46, USP17L3, DDX19B, C8orf33, VARS2, SV2C, SLC35A3, FAM53C, CDC25C, TSPAN10, NUBP1, NPLOC4, DMAP1, DIAPH1, MEMO1, ARHGEF12, RPL37, RNF213, MRNIP,
LAMP1, CCZ1B, NOTCH2NLC, HBQ1, EVX2, CRB1, YARS1, SSNA1, SMAD5, S100PBP, MRTFB, ANAPC2, ZFYVE27, SCN9A, COPS8, CDC25B, SEC14L1, CCDC59, BANP, TAS1R1, NOL9, LOC101928764, CST9, SLC36A1, MMAA,
ABHD12, ZNF609, ZNF219, PPP2CB, IPO13, HEATR5A, HDDC2, TIGD6, HMGXB3, H4C15, H4C14, CASP8, VPS36, IFT56, SURF6, KIAA0319, IDE, WFDC3, PMS2, NOB1, HINT3, DNTTIP1, DNAH14, AIMP2, TOR1A,
SRP68, ROMO1, NFS1, PYGB, PRELID2, CARMIL2, BIRC6, ZMPSTE24, PRRT1B, ZCCHC4, XYLB, XRN2, SREK1IP1, PIGF, LRRD1, CWC27, CRIPT, APMAP, CAMK2N1, ALDOA, ALG1, TF, CDK6, ACVR1, DSTYK,
BNIP1, ASB6, SMG8, OLIG2, NECTIN1, TSSC4, POLR2C, PKN2, FAM110A, MRPL53, MND1, LSG1, ADGRG3, ZER1, RBBP5, HDAC4, SNRPD1, SLC9B1, TXNIP, PRDX1, FZD1, SYT14, KCNAB2, FOXN2, TUFM,
PPP1R3E, PGRMC2, METAP1, JRK, ETFDH, DTWD2, DHDDS, C4orf46, SYBU, GABBR1, CCDC43, ATAD3C, ZNF286A, TAF1B, PLIN2, KLLN, STXBP5L, RRP9, PARP3, CNOT10, USP4, SCGB2B2, EPB41L5, EBAG9, SMIM26,
RPS3A, KDM8, CMTR2, XTBD1, ZNF71, ZNF165, PPIL4, STAT5B, DNTTIP2, SNRPB2, KCNH1, DBI, C2orf76, PSMG4, MAN2C1, LAMTOR5, KDM1A, EIF4A3, CAMK2D, BRIX1, TNPO1, PALB2, HIRIP3, EXD2, EAPP,
DCTN5, API5, TMEM106B, PMVK, PGS1, CAMLG, BAIAP2, ZKSCAN2, VSNL1, TMEM248, TINF2, TAF12, SLC30A6, IKZF4, GHITM, ANKAR, GSPT1, GCLC, TSEN54, TMEM14B, SPHK2, RPL18, PINX1, PARP2, NDUFA6,
EXOC6B, COQ9, CIAPIN1, CASKIN2, APOBEC1, RPS3, PCNA, GOSR1, CDC42EP2, BCL7A, AGK, PPA2, PDE4A, GORASP2, CLASP2, TMEM68, TGS1, PMPCA, MRPS15, ENTR1, EIF1AD, DNAJC2, CX3CL1, BANF1, USP30,
THAP12, STX8, SPRYD7, RLN2, PRR19, PAFAH1B3, MAZ, GVQW3, CFAP52, AP4E1, UBL7, TRPV1, DGAT1, COIL, ALG10, WDR43, UBE2K, KATNA1, GOLGA6L6, NAGK, TTC32, RPL5, MFAP3, FAM114A2, ATIC,
VCPKMT, UBA52, RYR3, MAPK14, HPS5, GTF2H1, FAN1, EPHX2, CREBL2, SACM1L, GOSR2, FCHO2, RUVBL1, MRO, HMGN3, EEFSEC, VOPP1, TTC4, SCML4, FANCI, TSEN15, SVOP, SERPINB9, RPL31, PCDH9,
NOMO3, HEBP2, ACSL3, TMEM217, TBC1D22B, NDUFA12, GOPC, CCDC146, AHCYL1, ARK2C, NABP1, MTMR2, LCE4A, DNAJC22, ABCA3, TRIAP1, SNAPC5, KIFC3, BTN3A3, AP5S1, TAMM41, SAXO1, RRAGA, LOC112694756, SF3A2
